Roundabout (ROBO)
Drosophila melanogaster, FlyBase gene groups

Identifier: FBgg0000716
Parent terms: subgroup of Transmembrane receptors (TM-R)

Members (3):
- robo1 (roundabout 1)
- robo2 (roundabout 2)
- robo3 (roundabout 3)
